Set: Abnormal Prepulse Inhibition MP:0003088
Species: Mus musculus
Database: Enrichr library MGI Mammalian Phenotype Level 4 2024
Set type: genes associated with a phenotype
Resource: http://www.informatics.jax.org/

Genes (15):
Adra1d, Cdh2, CKMT1A, Cntnap4, Disc1, Drd2, Erbb4, Fam20c, Grin3a, Nrg1, Ntsr1, Pdlim5, Reln, Taar1, Timp2
